Organism: Xenopus tropicalis
Source: Alliance of Genome Resources disease annotations
Evidence codes: IEA electronic annotation

Associated genes (1):
- foxj1 (forkhead box J1): implicated via orthology, IEA based on FOXJ1 (Hsa), Foxj1 (Mmu)

Disease: primary ciliary dyskinesia 43
A primary ciliary dyskinesia characterized by reduced generation of multiple motile cilia, onset of respiratory insufficiency soon after birth, recurrent upper and lower respiratory infections,variable infertility, and laterality defects in about half of patients that has material basis in heterozygous mutation in FOXJ1 on chromosome 17q25.1.
Identifier: DOID:0111856
Synonyms: CILD43; FOXJ1-RELATED DISORDER; primary ciliary dyskinesia 43 with or without situs inversus
Parent terms: is a autosomal dominant disease; is a primary ciliary dyskinesia
